Organism: Sus scrofa
Source: TISSUES (Jensen lab), knowledge channel; confidence from 1 to 5
Aspect: BrendaTissueOBO

Genes annotated directly: confidence 4, UniProtKB-RC (7):
CSN2, CHI3L1, A0A5S6G633_PIG, WAP, CSN3, LTF, PAEP

Term: mammary gland
The specialized accessory gland of the skin of female mammals that secretes milk. In the human female, it is a compound tubuloalveolar gland composed of 15 to 25 lobes arranged radially about the nipple and separated by connective and adipose tissue, each lobe having its own excretory (lactiferous) duct opening on the nipple. The lobes are subdivided into lobules, with the alveolar ducts and alveoli being the secretory portion of the gland.
Identifier: BTO:0000817
Parent terms: part of breast
